hsa-miR-324-5p
Homo sapiens, Enrichr library TargetScan microRNA 2017

Set type: predicted targets of a microRNA
Resource: http://www.targetscan.org/

Genes (1962):
ST8SIA3, SEC14L2, F8, TNFRSF10D, SETBP1, TTC9, KLF3, MYO7A, ACTN4, PCSK9, AQP7, DELE1, FANCE, HMGB3, C21orf91, CSDC2, SREBF2, RIPPLY1, NT5C, TNS3, ADAMTSL1, IKZF2, TVP23C-CDRT4, TRPS1, RUNX3,
ZNF480, CLDN19, NIT2, TENT5C, MOSMO, HMGXB3, MOCS2, DCX, DCHS2, MXRA7, GSTM4, PCDH7, SREK1IP1, HIRIP3, ADAM7, TAF1, AGBL4, GOLGA6C, GNAO1, H2AZ2, LPAR1, PDE12, TMEM170B, HTR7, SLC4A8,
ELAVL2, SELENOI, GRIK1, ACVR2B, SBNO1, AFF2, AP1M2, TSPAN8, CCL13, SLC23A1, CDK5R1, OSMR, STRADA, PDE6H, TRIP13, PFDN4, SLC38A5, CYP4F22, GPRIN3, APOA5, GPX3, PPM1D, ZNF621, OLFML2A, RBFOX1,
ALDH7A1, ZSCAN21, HHLA1, H6PD, LY9, SLC36A1, ERC2, BACH2, SLC7A2, MTM1, AQP10, FOXO3, ZNF264, ITGBL1, SFTA2, CNRIP1, EIF4EBP2, TP53INP2, RPA2, EPB41, ARHGEF18, NYAP2, PIK3C2B, MC2R, CCND3,
LINC02872, POFUT2, CLCN5, DCUN1D4, VSTM4, UBE2V1, CEP104, NKAIN4, GALR1, AXL, CYBRD1, CBLN2, IGDCC3, PPM1H, DIXDC1, SGSM3, PLEKHM2, PGCKA1, C1orf21, SLC1A2, RPL36A, SLC6A8, CFAP91, SERTAD2, UAP1L1,
PRR20A, MRTFA, SRSF6, CASP2, SUPT6H, MARCHF4, EMC3, MICALL1, AWAT2, TSPAN18, ULK4, OAZ2, KIF20A, FAXDC2, TPPP, SEMA3A, LMX1A, SIL1, CECR2, GON4L, EPHX2, R3HDM1, RASD2, PGP, TJP2,
SPICE1, RAN, HNRNPA3, CA5B, SLC35B2, CYTH3, UBE2F, CUEDC2, RBM18, SLC6A3, VSIR, MYADM, BAIAP2L1, PIRT, GPC6, SH3TC2, CHRNA4, MCU, HRCT1, FADS2, SHROOM3, ACTN3, TBC1D26, CDX1, ELFN1,
H3-3B, XRCC3, SMCO3, XPO4, OSGIN1, TEAD3, IDE, FES, ZNF646, TMEM8B, NDEL1, GALNT1, VPS13C, FPR2, SCD, CLEC4M, RNASEH2C, ADAMTS14, PPP2R5E, IQGAP3, HLA-DPB1, AGPS, TMCC1, C11orf87, RPS6KA3,
CIDEA, UNC13A, FAF2, DCLK3, FBXO10, COL4A6, ICOSLG, TMEM35A, SCAMP3, ZNF22-AS1, LYRM1, B3GALT5, STUM, TLCD4, SMIM7, APPL1, HIPK2, AHCTF1, COL4A5, MBNL3, PAPOLA, TRAPPC14, NEUROD2, TEKTIP1, ZNF793,
KATNIP, SLC35D3, PLA2G4D, SPATA31D3, DTWD2, SPTBN1, CLDN6, GFAP, CRACDL, SRC, PGBD5, CHST12, NANP, RAB40B, POLR1F, CDK16, SCAMP1, QRSL1, FOXM1, GTPBP10, LCN15, TMEM37, CAPN7, NOL9, SLC25A48,
MCUR1, TMPRSS13, EGR2, CNST, TNKS, RPL32, MDC1, VASP, THRA, WWC2, PPM1F, ABTB3, GARRE1, UBFD1, PRAMEF12, EML6, ZBTB44, PAX7, SUMO3, CAMKK1, EYA2, GPD2, JPH2, SEC24C, S1PR3,
PRR15, ZNF234, PTPN13, ULBP1, DUSP8, SEPTIN8, ASB11, SLC16A2, LMOD2, SLC4A4, ILDR2, CHID1, LCOR, SLITRK4, CEP131, GJC2, NPTXR, ARNT2, GK5, BNIP1, ZC3H7B, CDK18, PRMT2IP, MYT1, INTS7,
DGKQ, P4HA3, ECM1, NDUFC2, EMC10, ZNF605, KLHDC7B, DAPK1, ENGASE, DPY19L1, PCYT1B, ITGA9, MMRN1, CDH1, ELAVL1, TET3, NLRP11, NCMAP, ISL2, RBMS2, ESPNL, VPS37C, GSG1L, SH3BP5, ZNF667,
ZNF805, EPHB1, DKK2, HOXA11, ZSWIM5, YKT6, ZNF446, LTB4R, ABHD17C, NOL4, SPRR2D, SUSD6, ZNF711, POF1B, IFT22, S100B, AQP2, IGF1, SGSM1, OTULIN, ZXDC, PACSIN1, DSC2, XKR8, RPS6KA6,
TXLNA, NIBAN2, LSM4, SPNS2, RNF40, FFAR4, ZC3H4, PARD3B, ESR1, PCDH15, TYW5, LGALS8, SLC19A3, AGTRAP, GJA3, ZNF493, SLC7A8, BCL2L11, MEX3C, PTDSS1, NAP1L1, SLA, RRM2B, SPECC1L, ZYX,
NT5C3B, RBM14, MPP2, KIF1C, CDHR1, POP4, REEP4, GTF3C4, ZNF185, VAPB, DTNA, LMX1B, MYOD1, IL16, RAB11FIP3, CYP27C1, HECTD2, TRAK1, B3GAT1, RNF111, AGER, PLEKHM1, ERLIN2, CD6, ZNF148,
SNED1, SLC2A2, GUCY2C, PPARGC1B, GFER, ZNF571, HNRNPH2, GFRA1, AMER2, GDF2, IL17D, AMER1, SLC35B4, MYLK4, HDAC11, HPCAL4, CCNY, KLHL24, SHKBP1, TEF, REX1BD, DENND1B, FYCO1, RNF103, UBE2I,
HSDL1, FAM133A, BTRC, CKAP2L, HNRNPDL, HDAC5, FADS1, ANKDD1A, USP22, RASAL2, NTN1, KREMEN1, UCN, UGT8, METTL15, LRRC15, SOX11, DNAAF9, ZDHHC11, SOD2, TCHP, RARG, TDP1, HR, SSH1,
BAIAP3, SLC26A2, FAM53B, PLPP1, EHD4, JADE1, RPS6KL1, RUNX1, EFR3B, HS1BP3, RUBCNL, GPN3, ZBTB5, KRABD5, DGKB, DCHS1, FCGR2A, KIAA1549, BRD4, SACK1H, BRWD1, CYP20A1, SIRAL2, CYTH2, ZSCAN25,
JMY, PRKCI, PPP2R5D, SYNGR2, FGB, JRK, KCTD2, CPD, TSPAN33, TRAF3, TLDC2, TIMM13, LMOD1, SERPINA9, DNAJC11, P2RY13, NLE1, PNPLA2, MAP2, SLC25A29, CRABP2, TRAPPC10, PRR20C, RYK, COL6A6,
ZNF831, HNRNPUL2, VANGL1, BTBD9, CTLA4, JPH3, KIF21B, LBH, COX18, PANK1, PAPPA, PRAMEF8, CEP164, GID8, NGFR, PHKG2, PGAP6, AXIN1, GFI1B, NFAT5, UBXN6, MAD2L2, USP36, KIAA0513, OCEL1,
FKBP4, SRP9, U2SURP, KLK2, DRAM1, GDF6, PHACTR2, TRIM25, LRPAP1, RDH16, GRIN3A, QKI, VTI1B, PKNOX2, E2F7, RNASEL, TSPAN17, BMS1, KCTD20, ZHX3, LARP4B, RAP1GAP2, MIER3, LALBA, POLA1,
FRAS1, CD4, EXOC7, TAB1, ITPK1, SULT2A1, MAN1C1, PUM2, SNX19, PRRC2B, TRIL, ZDHHC8, LRTOMT, ALPK3, SH3BGRL, C9orf163, NSUN4, PFKL, VPS13B, CDNF, PSMC2, REXO1L1P, SH3GLB1, MAP3K1, IYD,
MICOS10, EPB41L1, SCNN1B, PIP5K1C, SHISA7, ZNF197, ADCY5, DNMT3A, CHCHD1, GZMK, EIF4ENIF1, RPH3A, RNF44, ASIC1, TAFA2, POLE4, KCTD7, TRIM23, ZCCHC14, PREPL, ZNF500, RAD52, AACS, PTPRH, TSPYL5,
H2BC18, ISX, ATOH7, PRXL2B, GLG1, SYTL5, LINC02909, GJB1, NATD1, GDF11, ZIC5, CNOT2, KLRC2, FAM163A, PPARGC1A, ARID1A, ANKRD13C, PFKFB2, INKA2, PCID2, CANX, PCMT1, GMPPB, SOS1, PEX39,
FLT3LG, DERL1, RAB9B, AADACL3, NUDT15, PPP1R14C, TBX2, LIF, STK40, MAB21L4, NCS1, SMARCD2, AMDHD2, TMEM229B, LMO4, CMPK2, THRB, PRDM16, CDK3, CRACR2B, MOB3C, KDM5A, PTGS2, NTRK2, KCNH1,
MAML2, SH3PXD2B, ANAPC2, ABCG4, SHISA9, RBM15B, ZNF862, KIF13B, SYCP1, CORO2B, SLC46A1, CACFD1, TRPM2, DCANP1, RAB35, EHBP1L1, DTX2, ZIC3, CDPF1, YOD1, API5, SOX1, PLEKHG4B, CDRT4, OPRL1,
HERC3, APH1B, HDAC3, TMEM52B, DENND5B, ARHGAP29, KCNH7, RNF125, RND2, FAN1, B3GALT1, ERAP1, BSDC1, CABP5, NAA38, RAP1A, SMARCC2, GPR68, LIPA, THEMIS2, WSCD1, TMPPE, OPTN, CHST15, HOXA2,
DEF8, PRICKLE2, SLC26A1, RIMS3, SRD5A3, ATP9A, LRCH2, SART1, DNAJA3, WDR5B, FOXRED2, TM4SF18, LPIN2, AASS, ZNF697, CAPN6, PIK3IP1, APOLD1, ATP8B1, CCDC68, PPIE, RNF185, DTX1, DPYSL5, RASGEF1A,
ZNF514, TLCD5, POU3F1, MPEG1, TMEM141, ZNF557, IGF1R, PTPRD, SHANK2, DYNLL2, ZBTB11, SLAMF6, WFDC13, WWOX, SEL1L3, TRMT5, C10orf105, PIGM, PORCN, MAPRE2, SLC10A2, ANKRD33B, GGT7, RIMKLB, LY6D,
PTPRT, TBC1D16, PRCD, COL4A4, RHBDL3, SRF, GPC2, CNKSR3, S100A16, MTCL3, NKD1, MYO18B, CDKN2B, LYNX1, PRR20E, SH3GL1, IGFBP5, AAK1, PI4K2B, AFG3L2, DOCK3, AMER3, TMEM47, BRI3, SDC3,
ZKSCAN2, MCM2, SMARCA4, ARHGDIA, TBL1X, RTL10, EVI5, SEMA3G, TTC14, MACF1, TBC1D2B, ZNF778, CDKN2A, SARAF, ADCY9, CHMP4C, KRT77, CAMK2B, AKAP17A, CACUL1, ANKRD40, PHF14, ARFGAP1, SYT9, ANKRD27,
AGL, SHE, SLC6A19, CFAP410, UBR4, SLC9A2, CST9, METAP2, MRI1, FUT9, NEK6, PNPLA6, ABCC4, MGAT3, USP12, SGSM2, SAXO6, PHAX, SP1, MELTF, MKRN1, SAMD4A, SPPL3, CD274, UNC5C,
SORCS3, GPR107, ZNF501, ATP8B2, EGLN2, FOXE1, THSD4, NOS1AP, EGR3, PAX8, IL18R1, EDA, FYTTD1, FGFBP3, PELI2, CRTAP, STAC, FBXO28, NOL3, ZNF558, MOB1B, ATP11AUN, SLC16A1, PRELID1, CDS2,
SHPK, GCSAM, OTUD3, PDE1A, RAB3D, PHKA2, GFPT2, GNG4, CACNG8, IL27RA, PHC1, C6orf89, GLRX5, UBAC2, CFLAR, ITPR3, F2RL1, STARD9, MEMO1, FBXO36, ASPNAT, NXPE1, HEMK2, TBC1D9B, TMEM156,
MRPL22, MSTO1, OXGR1, ANKRD34C, ZBTB21, CLEC4F, ISY1, SLC7A6, DESI2, MAP4K3, TRIOBP, SLC13A1, CAMSAP2, EPB41L4B, GAL3ST3, CPT1A, MYRF, PSEN2, SRRM5, BACE1, CD33, PBX1, TM4SF20, APAF1, MOCS1,
TMEM101, ZNF597, DUSP4, PLVAP, UBE2K, HILPDA, SLC39A13, TMEM135, NEUROD4, CHD2, GRIPAP1, LONRF1, GAN, ERP44, SIRT2, ARL3, HAPLN1, DHX8, ATCAY, B3GNT3, CD244, CGNL1, USB1, SLCO3A1, BASP1,
NCLN, DGAT2, JKAMP, PCDH10, NDFIP2, SLC28A1, MARCHF1, TLR2, ERC1, ARMS2, TMEM120B, ANK3, FSTL4, TBC1D24, MAP1LC3C, SCAMP5, TCAIM, RASL12, TMEM130, GTF3C3, TMLHE, RUNX2, STN1, SGO1, CADM2,
SPATA31D4, CLDN5, PDPR, CX3CL1, SPRY3, LRRC3, SCN4B, MCF2L, KPNA1, PTPRB, HLA-DQA2, IMPDH1, PLD1, IKBKG, MTMR12, KIF1A, SPRYD7, RHO, APRG1, FGR, CAB39L, EPHX3, FIGNL1, ADORA1, CD84,
GTPBP1, GGCX, VPS36, ATP2B2, PCMTD1, S100A7A, ASB6, NRG1, EEPD1, LGSN, KIAA1586, CD300LB, SLC25A25, VSTM2L, GPX2, OTOR, ADAM11, HSF5, WDTC1, DPH5, ATP5F1D, LMTK2, CDK6, FBXW8, RAD17,
EYA4, ARHGEF12, TMC8, TULP4, MCHR1, FBXO11, CXXC5, TBP, SDK1, PDE7A, FCHO2, LGI2, NFATC1, DHX15, MYO1D, ADPRH, PLEKHA8, SYNM, FMNL2, MAB21L3, CLEC17A, ATP11A, SEPTIN3, CCR1, ZMYM2,
TNIP3, GNB1, VPS37B, RAI14, SOX6, APBB2, ZNF709, ONECUT2, AP3S2, OAS3, FAM117B, CDS1, RAB37, SYT11, ARHGEF3, KLC2, CRX, ETF1, ZNF555, PCGF5, VAMP1, ZNF784, STK4, BCL2, FXYD6,
MRPS25, GIMAP8, C1orf52, KRT31, ATP6V0A2, AVL9, WASF2, BCL2L15, SAMD10, SUFU, MCPH1, GIMAP6, ST3GAL1, KLHL42, CBL, PAQR5, KSR2, SH3BGRL2, IL17RA, CCT5, BTBD7, PAFAH1B1, ADM2, PDLIM2, EBF1,
SHTN1, RGL4, AFF1, SMAD2, GPAM, ZNRF3, SSTR5, LRRC10B, GDNF, KLHL6, BMP8A, TCF4, PCDH11X, MIP, ARHGAP26, KCNT1, PISD, CACNA1C, LECT2, CA12, HPS5, TCF7L2, SLC9A5, LRIT3, MAP3K13,
ANGEL1, FAM53A, SLC17A4, KIAA0040, GPC1, CD40, RAD18, LMBR1, EIF4E1B, DOCK4, ACVRL1, ZCCHC24, TOM1, MADCAM1, POFUT1, GUCA1B, CEBPG, SEPSECS, ATXN7, PRTG, CTSB, SLC24A2, RTL5, FEZ1, CDC42BPA,
SRL, PI15, ZNF598, NDST1, CDC42SE2, GBP4, ATPSCKMT, ANGPTL2, FAM169BP, PLA2G4F, VAMP2, IFT54, TFF3, SNTB2, SLC6A12, RTTN, ADCYAP1, RREB1, ATXN3, CNTNAP3B, TANC2, PLAC4, TYMSOS, APP, GLI3,
POLR3C, UTS2B, ENTREP1, MTR, PIGO, CD164, NOP58, KCTD17, OPN5, STARD13, MLLT3, UCP3, B4GALT2, CFAP44, RUFY3, MS4A10, CCR5, MPRIP, EIF5, CIT, APCDD1L, P2RY8, PSEN1, CDON, MAN1A2,
DGKI, RHCG, TPM3, LPIN1, TCL1B, NELFA, FHDC1, VTCN1, TSPAN14, LRCH1, GRAMD1C, SEMA4B, CD209, PGF, ZDHHC3, CDC50A, ROCK1, MTMR3, TXNRD1, FCGBP, CCDC88C, SCO1, C3orf18, SYT2, SCYL3,
ARHGAP4, IDH3A, INPPL1, AP2A1, RNF26, TRIM56, PPP1R16B, BRD2, FAM167A, STIL, GABRB3, MKLN1, LARS2, IRGQ, RNF170, REST, ASH1L, DCAF7, PARP9, PODNL1, AP5Z1, RAB5B, ICE1, MDM2, BCR,
RHOBTB2, FMR1, MYO5A, CCM2L, DIABLO, FCRL5, APLP2, PLEKHA2, ZNF532, BCAT1, SERPINB6, MIER1, NDUFAF7, CHML, EPHA2, GBP2, HNRNPH1, LHX6, NHEJ1, CACNB3, ZNF800, PSD3, UBE2G2, KCTD15, ZNRF2,
FBXL16, CARINH, TGFB2, RNF144A, HEG1, MGLL, SLC35E1, RBFOX2, YWHAQ, STOX1, RBBP4, NRIP1, ASXL3, GLYCTK, ST8SIA4, GANC, KCNAB2, MEF2D, DUSP15, PRR14L, ZNF195, RNF150, DAZAP2, HOXA9, NIPAL3,
C16orf82, ENKUR, ADAMTS9, CRHR2, ACACB, PEDS1-UBE2V1, UBE2G1, ZNF469, TMED5, UCK2, IL5RA, AEN, ST3GAL6, POU2F1, ATF7, ILF3, CYP26B1, NBL1, MEGF9, MAU2, PIK3CD, XK, BLTP3A, MAPK8IP3, MLEC,
PPP2R2C, MRPL42, MGAT5B, DHRS13, PRR20D, CAMK2G, MTG2, XG, CYB5D2, RAB3B, NLRP1, KCNJ4, KIAA0408, KRT3, EIF4A2, GPR160, EIF4E3, PAPOLG, FBXL2, MICAL3, SMG5, KLHL21, CLN8, CBLN4, LFNG,
MDGA1, ADNP2, TXNL4B, CYTH1, SAP130, USP46, STX7, CIAO1, NAT16, TFF2, POLR2C, TADA3, ZFP91, CEMIP2, PSMD5, ZNF440, TBC1D20, NIPBL, ARID5B, C1QL3, ATAD2B, F13A1, DHFR, FERMT1, TGFB3,
ZNF117, NDP, TNNC1, MRE11, TGFBR3, PRKCG, MCTS1, SUN2, AP1G1, KLF13, RALGAPB, MAST3, CHODL, VASH1, MGAT4A, SLC36A3, ZNHIT3, RND3, NCAPH, SAMD8, SRGAP1, PCDH11Y, PSMB5, NTRK3, ETV1,
BCL9, DENND2C, GSE1, TXNDC5, CNTN2, DDHD1, GRIN2A, PRR20B, ZNF670, ZNF512B, ESRRA, MRAS, GPATCH8, TJP1, SLC6A4, CRAMP1, MAGEB16, ARHGAP32, HS3ST6, SMARCA5, ACTR1B, GPR26, PPP1R3D, MEX3A, SBF1,
CDCA5, UQCRB, TEC, KIAA0930, ELK4, PRKCA, DCTN5, SLC13A5, INO80D, SUSD1, FYRD1, HRAS, LDLRAD4, SPTLC2, KIF16B, KCND2, ZNF324, MAFK, CTPS2, CCDC85A, SEC16A, POLDIP3, TMEM167B, SFMBT2, BICDL1,
HOXB9, JMJD8, ESRRG, PAQR7, RPS6KB1, SACK1A, RACGAP1, PADI2, CMKLR1, SLC10A7, PRR34, ARF3, FOXO1, TRIM26, SNAP29, SATB1, ARID3B, DMPK, ZNF37A, DEDD, NRIP2, CLDN2, TMEM9B, TMEM50A, PCDH19,
SERF2, DAP, ARHGEF9, IGF2BP1, NOD1, ARSI, TMED10, ACTL8, PACS1, ARL11, ELOVL6, CHD1, FAM89A, PLA2G2F, MYOZ3, MAPK13, AHNAK2, HECTD4, SFXN5, MEAK7, PM20D1, CCSER2, CEACAM7, CHMP6, C12orf60,
LRRC38, DAAM2, SYT13, HPN, CFAP77, HEMK1, TENM1, SIRPA, SLC66A2, ARFGAP2, FZD7, CSMD3, CAMKV, PPP2R1B, ITGA2, CYLD, ELF3, KDM2A, STRN, AP5M1, SNX1, LUZP1, LHFPL3, DCAF4L2, SPG7,
PRNP, DDX17, TPCN2, SV2B, ADAM22, TMEM129, LTBP2, DLG4, TRIM65, CCDC25, SLC12A6, EIF2S2, DLG3, AIMP1, TACR1, MUC15, BBS1, FGFRL1, CD69, FMN1, BNIP3, KRABD4, CRABP1, CCDC120, ST6GAL2,
SLC7A5, SH2D5, ATP10B, PVR, SACS, GYS1, PCBP4, SETD5, ACTRT3, BEND4, BHLHE41, EPCIP, TMEM91, SHISAL1, EPHB3, SLC35D1, CYYR1, TMEM132C, CHRM2, COX20, RTN4RL1, ZNF578, SPEF2, DMRT1, COMMD7,
S1PR4, KCNJ5-AS1, CD300LD-AS1, TBL1XR1, HTR4, OTUD5, CGREF1, PPP4R4, NFIX, RAB11FIP4, NAALADL1, ERF, GEMIN8, ATP6V0A1, ZNF276, EXT2, EZH1, LRRN2, UBXN2B, ORAI3, AGPAT3, HEPHL1, ZBTB40, CCDC50, HES2,
TLN2, TMEM235, NPLOC4, TBC1D14, RASA3, CST7, FBXO41, C1QTNF7, GPRC5B, MMS22L, MARCHF3, ACOT13, NMUR1, CAAP1, HKDC1, NCAN, TCF3, IGLON5, GRIK3, BEST1, CSNK1G1, NPR3, OTULINL, CLMP, ITGB8,
CRTC1, PARP11, SNTA1, CHD5, LRRC8D, C19orf73, CREB3L3, DOK6, PSME3, F7, CLMN, CLN5, MTBP, ZNF445, CEP112, CYCSP5, ORAI2, PRSS8, SCN7A, IFITM10, KLF6, BPNT2, NT5DC3, CCSAP, MYLK3,
EPPIN, ASB13, ARPIN-AP3S2, INSIG2, FBXL18, D2HGDH, ANKS6, MPPED2, NRL, CLCN4, KIAA1755, CMTM4, ANO5, ARHGAP36, SASS6, ZFX, ABHD2, NUDT16, RPL36A-HNRNPH2, GPN2, KHK, PITX2, CTDNEP1, ATG7, FAM47A,
OTUD7B, CREB5, SMARCD1, GPSM1, SLC5A1, IRF8, KIF1B, SNX22, ERN1, GXYLT1, CCL7, RAB27B, ACTN2, KAZN, SRGAP2, MLC1, GJA4, HTRA3, MFSD12, CUL5, C6orf62, GRIP2, SYT7, PIP4K2C, DTX4,
ZNF695, RIMBP2, ABI2, STIMATE, PML, UQCC6, FUBP1, C11orf68, ZNF81, CCDC85C, ALDH1A3, ASB4, TGFBR1, SHISA6, TACO1, THRSP, LRRC34, ZNF70, SRI, RAPH1, ZNF324B, ZNF648, TIMM22, RNF214, AZGP1,
NHERF4, LENG9, SOCS1, SNX13, TMEM63B, SNN, HTT, TMEM184B, FLVCR2, ZNF618, CACNA2D4, NAPB, TMT1B, MSRA, ETS1, ARL8B, MAFB, PLA2G6, ANO6, SPATA13, CNTNAP5, FBXW2, S1PR1, TBC1D5, PRDM2,
TBC1D28, DBNL, KCNK10, BBS12, LYZL4, LINC02902, ZNF516, PDE11A, FAM234B, POTEM, CBX5, RPL41, TMEM167A, UNC45B, CD93, USP7, DUOX1, ZNF776, LIMCH1, ABCD1, IPO9, TRPM3, MARVELD3, NRG3, FAM43A,
CAMKK2, CHIC1, DENND1A, TCAF1, COMT, PPCS, PLEKHA5, VWCE, PGM3, PCDHA9, RIMOC1, ZNF146, RABIF, PPP1R3B, ANTXR1, SYNPO, SYK, TNFRSF1B, SCN2A, MED22, LRP8, KCNC1, CALN1, CLCN3, IL31RA,
PLEKHG7, BSN, KDM4C, WDR72, TBC1D10A, SLC6A7, GSK3B, SIRT5, AMPD3, CLEC2D, TPD52, LINC02693, AQP5, RFLNA, XKR5, SOBP, SGCD, CERK, DAND5, SMG1, ZFP3, SLC48A1, PDGFA, RAG1, NUP58,
KRT6B, GALNS, LGALSL, RCAN1, GANAB, DSP, SLC1A5, CASZ1, F2RL3, FOXL2, BDH1, CUX1, FOXL2NB, CCKBR, BNC2, CLPTM1, ENSA, TSLP, RHOQ, HOXA3, CHST6, THAP11, SLC17A2, SLC25A32, RYBP,
ENY2, SMAD9, ARRB1, ARSB, CTC1, PLPP3, GLIPR1, NDE1, NR4A1, ALDH5A1, FAM110C, GJC1, HS6ST1, PNPLA7, METTL8, LAMC1, PTGR3, CEP20, ZNF678, ADGRB1, KSR1, URM1, MAVS, ZFHX2, HMBOX1,
ITPKB, PRKCE, CRTAM, GIT2, SERP1, INAVA, FAM131B, STBD1, DISC1, ELAPOR1, PHETA1, SNX29, USP6NL, PRKAB2, C1QTNF8, ERBB3, COG5, BBX, SLC24A4, EMILIN2, DOHH, CBFB, CLASP1, NEK3, TXLNG,
CYTH4, TBC1D2, MYOM3, SV2A, AKAP13, MRPL44, HOMER3, DCTD, GINS3, VDAC1, ZNF175, VGLL4, NFKB1, NUTM2D, PRELP, NLN, ITGA10, PDLIM4, EIF5AL1, BARX1, EPS15, INAFM1, ZYG11B, TRDMT1, LRP4,
SYAP1, MGA, SPECC1, COMMD2, NRG2, JUP, BTN2A1, ZNF783, ESPN, YIPF6, TMEM185B, HLA-DOA, ABL2, SHC1, ABHD5, KCNJ12, COA4, FAM220A, HFE, TRIM6, NRG4, SAMD12, GAS7, RNF169, FOXJ1,
PRAMEF5, OPRM1, PTPN18, OSR2, SNPH, IRAG1, SYS1, PRKX, PODXL, IL24, SH3BP5L, MITF, FOXK1, CHST10, PYGO2, ADCY1, ADAMTS7, GNA15, USP2, ENTPD1, INTS6, CD164L2, YAF2, ARL17A, STX16,
IGFL1, GTF2I, BRMS1, STAT5B, TP53RK, SAMD11, MEGF6, GIGYF2, PFKFB4, TMEM63A, PROM1, NEBL
